# anandamide

Organism: Homo sapiens
Source: Harmonizome dataset GeneRIF Biological Term Annotations
Set type: biological term
Association: gene-biological term associations from literature-supported statements describing functions of genes
Measurement: association by literature curation

A fatty amide obtained by the formal condensation of arachidonic acid with ethanolamine. (Chemical Entities of Biological Interest Ontology, CHEBI_2700)

Genes (18):
ABHD4, APOD, BDNF, CNR1, CNR2, CTNNB1, CYP2D6, FAAH, FOS, GDE1, GPR55, HMOX1, KCNA5, NAPEPLD, NFE2L2, PTGS2, TRPM8, TRPV1
